Organism: Rattus norvegicus
Source: miEAA, GO Annotations indirect mature

microRNAs (8):
- rno-miR-222-3p
- rno-miR-24-3p
- rno-miR-29a-3p
- rno-miR-34a-5p
- rno-miR-221-3p
- rno-miR-16-5p
- rno-miR-15b-5p
- rno-miR-1-3p

microRNA set: leukocyte homeostasis (GO:0001776)
